GO term: respiratory chain complex III
Species: Candida albicans SC5314
Database: Gene Ontology annotations
Description: A protein complex that transfers electrons from ubiquinol to cytochrome c and translocates two protons across a membrane. The complex contains a core structure of three catalytic subunits: cytochrome b, the Rieske iron sulfur protein (ISP), and cytochrome c1, which are arranged in an integral membrane-bound dimeric complex; additional subunits are present, and vary among different species.
Identifier: GO:0045275
Synonyms: complex III; cytochrome bc(1) complex; cytochrome bc1 complex; ubiquinol-cytochrome c oxidoreductase complex; ubiquinol-cytochrome-c reductase complex
Parent terms: is a cytochrome complex; is a respiratory chain complex; is a transmembrane transporter complex; is a oxidoreductase complex
Aspect: cellular component
Evidence codes: IBA biological aspect of ancestor; ISS sequence or structural similarity

Genes annotated directly (1):
- COB: part of, ISS PMID:11101587; IBA

Genes annotated directly: part of, IBA (7):
- RIP1 (ubiquinol--cytochrome-c reductase catalytic subunit)
- QCR6
- QCR7 (ubiquinol--cytochrome-c reductase subunit 7)
- QCR8 (ubiquinol--cytochrome-c reductase subunit 8)
- QCR2 (ubiquinol--cytochrome-c reductase subunit 2)
- CYT1 (ubiquinol--cytochrome-c reductase catalytic subunit)
- QCR9 (ubiquinol--cytochrome-c reductase subunit 9)
